coronary vein
Danio rerio, ZFIN single-gene phenotypes, by affected structure or process

Vein that carries blood from the coronary capillaries to the atrial chamber entering the atrium close to the atrioventricular region.

Identifier: ZFA:0005814
Parent terms: is a anatomical entity; is a vein; part of heart vasculature
Aspect: zebrafish anatomy

Genes whose perturbation gives this phenotype (1):
- pdgfrb (platelet-derived growth factor receptor, beta polypeptide): (mural cell decreased amount) pdgfrb<um148/um148>; mu105Tg/mu105Tg; ncv22Tg/ncv22Tg; um13Tg/um13Tg ZDB-PUB-220129-8
